GO term: DNA clamp loader activity
Species: Aspergillus nidulans FGSC A4
Database: Gene Ontology annotations
Description: Facilitating the opening of the ring structure of the PCNA complex, or any of the related sliding clamp complexes, and their closing around the DNA duplex, driven by ATP hydrolysis.
Identifier: GO:0003689
Synonyms: DNA clamp loading ATPase activity
Parent terms: is a ATP-dependent activity, acting on DNA
Aspect: molecular function
Evidence codes: IBA biological aspect of ancestor; IEA electronic annotation

Genes annotated directly (5):
- ANIA_08064 (replication factor C subunit 3): contributes to, IBA; IEA
- ANIA_06300 (replication factor C subunit 5): contributes to, IBA; IEA
- ANIA_02969 (replication factor C subunit 2): contributes to, IBA; IEA
- ANIA_06517 (replication factor C subunit 4): contributes to, IBA
- ANIA_06303 (replication factor C subunit 1): enables, IEA | contributes to, IEA
